STX3 (Homo sapiens): relations recorded in curated interaction databases

STX3 interacts with AHCY (IntAct) [PMID 28877994]; APOD (BioGRID) [PMID 33961781]; AQP6 (IntAct/BioGRID) [PMID 32296183]; ATP4A (BioGRID) [PMID 17255364]; BET1 (BioGRID) [PMID 33961781]; BNIP1 (BioGRID) [PMID 35271311]; C3orf49 (BioGRID) [PMID 33961781]; CAV1 (BioGRID) [PMID 34079125]; CD79A (IntAct/BioGRID) [PMID 32296183]; CD81 (IntAct) [PMID 32900848]; CD9 (IntAct) [PMID 26686862]; CDC42 (IntAct/BioGRID) [PMID 26496610]; CFTR (IntAct) [PMID 36012204]; CHORDC1 (IntAct/BioGRID) [PMID 26496610]; COQ9 (IntAct/BioGRID) [PMID 32296183]; CPLX2 (HPRD) [PMID 8824312]; CPLX4 (IntAct/BioGRID) [PMID 32296183]; CREB3L1 (IntAct/BioGRID) [PMID 32296183]; CTTN (IntAct) [PMID 28877994]; CYB561 (IntAct/BioGRID) [PMID 32296183]; CYB5B (BioGRID) [PMID 31536960]; DNAJC5 (IntAct/BioGRID) [PMID 29997244]; EBAG9 (IntAct/BioGRID) [PMID 32296183]; EDAR (BioGRID) [PMID 33961781]; ELOVL4 (IntAct/BioGRID) [PMID 32296183].
STX3 interacts with ERGIC3 (IntAct/BioGRID) [PMID 32296183]; EVI5 (BioGRID) [PMID 26553929]; EXOC6 (BioGRID) [PMID 26553929]; FAM209A (IntAct/BioGRID) [PMID 32296183]; FBXO31 (IntAct/BioGRID) [PMID 26496610]; FGD1 (IntAct/BioGRID) [PMID 26496610]; FXYD3 (IntAct/BioGRID) [PMID 32296183]; G3BP1 (IntAct/BioGRID) [PMID 26496610]; GAR1 (IntAct/BioGRID) [PMID 26496610]; GLG1 (BioGRID) [PMID 33961781]; GOSR1 (IntAct/BioGRID) [PMID 26186194, 28514442, 33961781]; GPR152 (IntAct/BioGRID) [PMID 32296183]; GPX8 (IntAct/BioGRID) [PMID 32296183]; GYPB (IntAct/BioGRID) [PMID 28514442]; HNRNPL (BioGRID) [PMID 28611215]; HRAS (IntAct/BioGRID) [PMID 30194290, 30442766, 30639242]; JAGN1 (IntAct/BioGRID) [PMID 32296183]; KCNK3 (IntAct) [PMID 36012204]; KRAS (IntAct/BioGRID) [PMID 30194290, 30442766, 30639242, 34079125]; KRBOX4 (IntAct/BioGRID) [PMID 26496610]; LAMB3 (IntAct/BioGRID) [PMID 26496610]; LLGL1 (IntAct/BioGRID) [PMID 26496610]; LMNA (BioGRID) [PMID 24623722]; LSMEM2 (BioGRID) [PMID 33961781]; MANBAL (IntAct/BioGRID) [PMID 32296183].
STX3 interacts with MAP3K14 (IntAct/BioGRID) [PMID 30833792]; MAP3K2 (IntAct/BioGRID) [PMID 26496610]; MFSD14B (IntAct/BioGRID) [PMID 32296183]; MGST3 (IntAct/BioGRID) [PMID 32296183]; MMGT1 (IntAct/BioGRID) [PMID 32296183]; MSH6 (IntAct/BioGRID) [PMID 26496610]; MSMO1 (IntAct/BioGRID) [PMID 32296183]; MTIF3 (IntAct/BioGRID) [PMID 32296183]; MYEF2 (IntAct/BioGRID) [PMID 26496610]; MYO5B (BioGRID) [PMID 26553929]; NAPA (IntAct/BioGRID) [PMID 28877994, 35271311]; NAPB (IntAct/BioGRID) [PMID 25416956, 29892012, 31515488, 32296183]; NAPG (IntAct) [PMID 28877994]; NBAS (BioGRID) [PMID 35271311]; NCBP2 (IntAct/BioGRID) [PMID 26496610]; NMRAL1 (BioGRID) [PMID 31796584]; NRAS (IntAct/BioGRID) [PMID 30194290, 30442766]; NRSN1 (BioGRID) [PMID 33961781]; NSF (BioGRID) [PMID 35271311]; PGRMC2 (IntAct/BioGRID) [PMID 32296183]; PHGDH (IntAct) [PMID 28877994]; PIK3R6 (IntAct/BioGRID) [PMID 30021884]; PLEKHA7 (IntAct) [PMID 28877994]; PPIA (IntAct/BioGRID) [PMID 26496610]; PTP4A2 (BioGRID) [PMID 36300783].
STX3 interacts with RAB11A (BioGRID) [PMID 26553929, 34079125]; RAB3B (BioGRID) [PMID 26553929]; RAB5A (BioGRID) [PMID 34079125]; RAB8A (BioGRID) [PMID 26553929]; RAC1 (BioGRID) [PMID 31871319]; REEP4 (IntAct/BioGRID) [PMID 32296183]; RHOB (BioGRID) [PMID 31871319, 34079125]; RHOC (BioGRID) [PMID 31871319]; RHOG (BioGRID) [PMID 31871319]; RHOU (BioGRID) [PMID 31871319]; RINT1 (BioGRID) [PMID 35271311]; RMDN3 (IntAct/BioGRID) [PMID 32296183]; RNF4 (BioGRID) [PMID 29180619]; RPN1 (IntAct) [PMID 28877994]; RPRD1B (IntAct) [PMID 28877994]; RPSA (IntAct) [PMID 28877994]; RRBP1 (IntAct) [PMID 28877994]; RSPRY1 (IntAct) [PMID 28877994]; SAFB (IntAct) [PMID 28877994]; SAMHD1 (IntAct/BioGRID) [PMID 26496610]; SCFD1 (BioGRID) [PMID 35271311]; SCGN (BioGRID) [PMID 33961781]; SCN3B (IntAct/BioGRID) [PMID 32296183]; SDC4 (IntAct) [PMID 28877994]; SEC13 (IntAct) [PMID 28877994].
STX3 interacts with SEC23A (IntAct) [PMID 28877994]; SEC23B (IntAct) [PMID 28877994]; SEC24C (IntAct) [PMID 28877994]; SEH1L (IntAct) [PMID 28877994]; SEMA7A (IntAct) [PMID 28877994]; SEPHS1 (IntAct) [PMID 28877994]; SEPTIN2 (IntAct) [PMID 28877994]; SEPTIN7 (IntAct) [PMID 28877994]; SERPINH1 (IntAct) [PMID 28877994]; SET (IntAct) [PMID 28877994]; SETD1A (IntAct) [PMID 28877994]; SF1 (IntAct) [PMID 28877994]; SFPQ (IntAct) [PMID 28877994]; SGF29 (IntAct) [PMID 28877994]; SGTA (IntAct) [PMID 28877994]; SH3GL1 (IntAct) [PMID 28877994]; SH3KBP1 (IntAct) [PMID 28877994]; SHKBP1 (IntAct) [PMID 28877994]; SIN3B (IntAct/BioGRID) [PMID 26496610]; SIPA1L3 (IntAct) [PMID 28877994]; SLBP (IntAct) [PMID 28877994]; SLC35C2 (IntAct/BioGRID) [PMID 32296183]; SLMAP (IntAct/BioGRID) [PMID 26186194, 28514442, 33961781]; SMN1 (IntAct) [PMID 28877994]; SMN2 (IntAct) [PMID 28877994].
STX3 interacts with SMTN (IntAct) [PMID 28877994]; SNAP23 (IntAct/BioGRID/HPRD) [PMID 8663154, 9168999, 9701566, 9852078, 12828989, 26359495 and 4 more]; SNAP25 (BioGRID/HPRD) [PMID 7768895, 8663154, 9168999, 9852078, 17363971]; SNAP29 (IntAct/BioGRID/HPRD) [PMID 9852078, 32296183, 33961781]; SNAP47 (BioGRID) [PMID 26186194]; SNRNP70 (IntAct) [PMID 28877994]; SNW1 (IntAct) [PMID 28877994]; SNX9 (IntAct) [PMID 28877994]; SORBS1 (IntAct) [PMID 28877994]; SORBS2 (IntAct) [PMID 28877994]; SPINT1 (IntAct) [PMID 28877994]; SPTAN1 (IntAct) [PMID 28877994]; SPTBN1 (IntAct) [PMID 28877994]; SQSTM1 (IntAct) [PMID 28877994]; SRC (IntAct) [PMID 28877994]; SRRM2 (IntAct) [PMID 28877994]; SRRT (IntAct) [PMID 28877994]; SSR1 (IntAct) [PMID 28877994]; STOML2 (IntAct) [PMID 28877994]; STON2 (IntAct) [PMID 28877994]; STX10 (BioGRID) [PMID 26186194, 33961781]; STX18 (BioGRID) [PMID 35271311]; STX1A (IntAct/BioGRID) [PMID 32296183]; STX2 (IntAct/BioGRID) [PMID 32296183]; STX4 (IntAct/BioGRID) [PMID 25416956, 29892012, 31515488, 32296183].
STX3 interacts with STX5 (IntAct/BioGRID) [PMID 26186194, 28514442, 30886144, 32296183, 33961781]; STX6 (IntAct/BioGRID) [PMID 26186194, 28514442, 33961781]; STX7 (IntAct/BioGRID) [PMID 26186194, 28514442, 33961781, 34079125]; STX8 (IntAct/BioGRID) [PMID 26186194, 28514442, 33961781]; STXBP1 (IntAct/BioGRID/HPRD) [PMID 9045631, 17363971, 24700782, 26186194, 28514442, 33961781 and 1 more]; STXBP2 (IntAct/BioGRID/HPRD) [PMID 10788461, 26186194, 26553929, 28514442, 29360461, 33961781 and 1 more]; STXBP5 (IntAct/BioGRID) [PMID 26186194, 28514442, 33961781]; STXBP6 (IntAct/BioGRID) [PMID 28514442, 33961781]; SYNJ2BP (BioGRID) [PMID 31536960]; SYT1 (BioGRID) [PMID 10397765]; SYT4 (HPRD) [PMID 10397765]; SYT7 (HPRD) [PMID 7791877]; SYTL4 (BioGRID) [PMID 24700782, 26553929]; TBC1D30 (BioGRID) [PMID 26553929]; TBK1 (IntAct/BioGRID) [PMID 26186194, 28514442, 33961781]; THOC2 (IntAct/BioGRID) [PMID 26496610]; TMEM132A (IntAct/BioGRID) [PMID 26496610]; TMEM14B (IntAct/BioGRID) [PMID 32296183]; TMEM185A (IntAct/BioGRID) [PMID 26186194, 28514442]; TMPPE (IntAct/BioGRID) [PMID 32296183]; TMX2 (IntAct/BioGRID) [PMID 32296183]; TNFRSF10B (IntAct/BioGRID) [PMID 26186194, 28514442]; TOMM22 (BioGRID) [PMID 31536960]; TRAF3IP1 (IntAct) [PMID 31413325]; TRIM25 (BioGRID) [PMID 29117863].
STX3 interacts with TRPC3 (HPRD) [PMID 15623527]; TXLNA (IntAct/BioGRID) [PMID 12558796, 26186194, 28514442, 33961781]; UBC (BioGRID) [PMID 33288783]; UGGT1 (IntAct/BioGRID) [PMID 26496610]; USE1 (BioGRID) [PMID 35271311]; VAMP2 (IntAct/BioGRID) [PMID 12828989, 26186194, 28514442, 29360461, 33961781]; VAMP3 (IntAct/BioGRID/HPRD) [PMID 9701566, 12828989, 26186194, 26553929, 28514442, 33961781]; VAMP4 (IntAct/BioGRID) [PMID 26186194, 28514442, 33961781]; VAMP5 (IntAct/BioGRID) [PMID 30833792, 33961781]; VAMP7 (BioGRID/HPRD) [PMID 9614185, 26553929, 33961781]; VAMP8 (IntAct/BioGRID/HPRD) [PMID 10336434, 26186194, 26553929, 28514442, 29360461, 33961781]; VAPB (BioGRID) [PMID 33961781]; VCL (BIND) [PMID 15163412]; YIPF5 (IntAct/BioGRID) [PMID 26496610]; YKT6 (IntAct/BioGRID) [PMID 26186194, 28514442, 33961781]; ZDHHC15 (IntAct/BioGRID) [PMID 32296183]; ZFYVE9 (IntAct) [PMID 17693260]; ZNF526 (IntAct/BioGRID) [PMID 26496610]; ZW10 (BioGRID) [PMID 35271311]; ZWINT (IntAct/BioGRID) [PMID 26496610].
STX3 is in a complex with CPLX1 (CORUM) [PMID 15911881]; CPLX3 (CORUM) [PMID 15911881]; CPLX4 (CORUM) [PMID 15911881]; SNAP25 (CORUM) [PMID 15911881]; STX1A (CORUM) [PMID 15911881]; VAMP2 (CORUM) [PMID 15911881].